increased cell population growth on lysine nitrogen source (part 2 of 2)
Schizosaccharomyces pombe, PomBase single-locus phenotype annotations

A vegetative cell population phenotype in which cell growth is increased relative to normal in a medium containing lysine as the nitrogen source.

Identifier: FYPO:0009072
Synonyms: increased vegetative cell growth on lysine nitrogen source
Parent terms: is a increased vegetative cell population growth

Genes whose perturbation gives this phenotype, continued:
- pas1: pas1delta (deletion, cell growth assay) PMID:37787768
- pat10: pat10delta (deletion, cell growth assay) PMID:37787768
- pck1: pck1delta (deletion, cell growth assay) PMID:37787768
- pdb1: pdb1delta (deletion, cell growth assay) PMID:37787768
- pdp1: pdp1delta (deletion, cell growth assay) PMID:37787768
- pet3: pet3delta (deletion, cell growth assay) PMID:37787768
- pet801: pet801delta (deletion, cell growth assay) PMID:37787768
- pet802: pet802delta (deletion, cell growth assay) PMID:37787768
- pex12: pex12delta (deletion, cell growth assay) PMID:37787768
- pex13: pex13delta (deletion, cell growth assay) PMID:37787768
- pex14: pex14delta (deletion, cell growth assay) PMID:37787768
- pex19: pex19delta (deletion, cell growth assay) PMID:37787768
- pex3: pex3delta (deletion, cell growth assay) PMID:37787768
- pex5: pex5delta (deletion, cell growth assay) PMID:37787768
- pex6: pex6delta (deletion, cell growth assay) PMID:37787768
- pfa5: pfa5delta (deletion, cell growth assay) PMID:37787768
- pha2: pha2delta (deletion, cell growth assay) PMID:37787768
- pho84 (inorganic phosphate transporter): pho84delta (deletion, cell growth assay) PMID:37787768
- phx1: phx1delta (deletion, cell growth assay) PMID:37787768
- pin1: pin1delta (deletion, cell growth assay) PMID:37787768
- pkp1: pkp1delta (deletion, cell growth assay) PMID:37787768
- pku70 (Ku domain protein Pku70): pku70delta (deletion, cell growth assay) PMID:37787768
- plc1: plc1delta (deletion, cell growth assay) PMID:37787768
- pnc1: pnc1delta (deletion, cell growth assay) PMID:37787768
- png1: png1delta (deletion, cell growth assay) PMID:37787768
- pnk1: pnk1delta (deletion, cell growth assay) PMID:37787768
- pof12 (F-box protein Pof12): pof12delta (deletion, cell growth assay) PMID:37787768
- pof14: pof14delta (deletion, cell growth assay) PMID:37787768
- pof3: pof3delta (deletion, cell growth assay) PMID:37787768
- pof4: pof4delta (deletion, cell growth assay) PMID:37787768
- pof9: pof9delta (deletion, cell growth assay) PMID:37787768
- poz1: poz1delta (deletion, cell growth assay) PMID:37787768
- ppa2: ppa2delta (deletion, cell growth assay) PMID:37787768
- ppk15: ppk15delta (deletion, cell growth assay) PMID:37787768
- ppk16: ppk16delta (deletion, cell growth assay) PMID:37787768
- ppk24: ppk24delta (deletion, cell growth assay) PMID:37787768
- ppk32: ppk32delta (deletion, cell growth assay) PMID:37787768
- ppk9: ppk9delta (deletion, cell growth assay) PMID:37787768
- ppr10 (protein Ppr10): ppr10delta (deletion, cell growth assay) PMID:37787768
- ppr2: ppr2delta (deletion, cell growth assay) PMID:37787768
- ppr3: ppr3delta (deletion, cell growth assay) PMID:37787768
- ppr7: ppr7delta (deletion, cell growth assay) PMID:37787768
- pro1: pro1delta (deletion, cell growth assay) PMID:37787768
- psi1: psi1delta (deletion, cell growth assay) PMID:37787768
- ptc4: ptc4delta (deletion, cell growth assay) PMID:37787768
- ptf1: ptf1delta (deletion, cell growth assay) PMID:37787768
- pth2: pth2delta (deletion, cell growth assay) PMID:37787768
- pth4: pth4delta (deletion, cell growth assay) PMID:37787768
- ptn1: ptn1delta (deletion, cell growth assay) PMID:37787768
- ptp4: ptp4delta (deletion, cell growth assay) PMID:37787768
- puf6: puf6delta (deletion, cell growth assay) PMID:37787768
- put2 (delta-1-pyrroline-5-carboxylate dehydrogenase): put2delta (deletion, cell growth assay) PMID:37787768
- pyp2: pyp2delta (deletion, cell growth assay) PMID:37787768
- pzh1: pzh1delta (deletion, cell growth assay) PMID:37787768
- qcr2: qcr2delta (deletion, cell growth assay) PMID:37787768
- qcr9: qcr9delta (deletion, cell growth assay) PMID:37787768
- rad1: rad1delta (deletion, cell growth assay) PMID:37787768
- rad16: rad16delta (deletion, cell growth assay) PMID:37787768
- rad2: rad2delta (deletion, cell growth assay) PMID:37787768
- rad31 (E1 ubiquitin-activating protein Rad31): rad31delta (deletion, cell growth assay) PMID:37787768
- rad50: rad50delta (deletion, cell growth assay) PMID:37787768
- rad57: rad57delta (deletion, cell growth assay) PMID:37787768
- raf2: raf2delta (deletion, cell growth assay) PMID:37787768
- rav2: rav2delta (deletion, cell growth assay) PMID:37787768
- rbd4: rbd4delta (deletion, cell growth assay) PMID:37787768
- rdl2: rdl2delta (deletion, cell growth assay) PMID:37787768
- rdp1: rdp1delta (deletion, cell growth assay) PMID:37787768
- reb1: reb1delta (deletion, cell growth assay) PMID:37787768
- rec15: rec15delta (deletion, cell growth assay) PMID:37787768
- rem1: rem1delta (deletion, cell growth assay) PMID:37787768
- rex4: rex4delta (deletion, cell growth assay) PMID:37787768
- rga8: rga8delta (deletion, cell growth assay) PMID:37787768
- rgs1: rgs1delta (deletion, cell growth assay) PMID:37787768
- rho5 (Rho family GTPase Rho5): rho5delta (deletion, cell growth assay) PMID:37787768
- rhp14: rhp14delta (deletion, cell growth assay) PMID:37787768
- rhp26: rhp26delta (deletion, cell growth assay) PMID:37787768
- rid1: rid1delta (deletion, cell growth assay) PMID:37787768
- rip1: rip1delta (deletion, cell growth assay) PMID:37787768
- rng8: rng8delta (deletion, cell growth assay) PMID:37787768
- rnh202: rnh202delta (deletion, cell growth assay) PMID:37787768
- rok1: rok1delta (deletion, cell growth assay) PMID:37787768
- rpl1201: rpl1201delta (deletion, cell growth assay) PMID:37787768
- rpl1601: rpl1601delta (deletion, cell growth assay) PMID:37787768
- rpl1602: rpl1602delta (deletion, cell growth assay) PMID:37787768
- rpl1702: rpl1702delta (deletion, cell growth assay) PMID:37787768
- rpl1801: rpl1801delta (deletion, cell growth assay) PMID:37787768
- rpl1902: rpl1902delta (deletion, cell growth assay) PMID:37787768
- rpl2002: rpl2002delta (deletion, cell growth assay) PMID:37787768
- rpl2301: rpl2301delta (deletion, cell growth assay) PMID:37787768
- rpl2401: rpl2401delta (deletion, cell growth assay) PMID:37787768
- rpl2702: rpl2702delta (deletion, cell growth assay) PMID:37787768
- rpl2802: rpl2802delta (deletion, cell growth assay) PMID:37787768
- rpl3002: rpl3002delta (deletion, cell growth assay) PMID:37787768
- rpl302: rpl302delta (deletion, cell growth assay) PMID:37787768
- rpl3202: rpl3202delta (deletion, cell growth assay) PMID:37787768
- rpl3602 (60S ribosomal protein L36): rpl3602delta (deletion, cell growth assay) PMID:37787768
- rpl3702: rpl3702delta (deletion, cell growth assay) PMID:37787768
- rpl3703: rpl3703delta (deletion, cell growth assay) PMID:37787768
- rpl39: rpl39delta (deletion, cell growth assay) PMID:37787768
- rpl401: rpl401delta (deletion, cell growth assay) PMID:37787768
- rpl4301: rpl4301delta (deletion, cell growth assay) PMID:37787768
- rpl4302: rpl4302delta (deletion, cell growth assay) PMID:37787768
- rpl501: rpl501delta (deletion, cell growth assay) PMID:37787768
- rpl502: rpl502delta (deletion, cell growth assay) PMID:37787768
- rpl702: rpl702delta (deletion, cell growth assay) PMID:37787768
- rpl901: rpl901delta (deletion, cell growth assay) PMID:37787768
- rpp102: rpp102delta (deletion, cell growth assay) PMID:37787768
- rpp103: rpp103delta (deletion, cell growth assay) PMID:37787768
- rps001: rps001delta (deletion, cell growth assay) PMID:37787768
- rps002 (40S ribosomal protein S0B): rps002delta (deletion, cell growth assay) PMID:37787768
- rps1002: rps1002delta (deletion, cell growth assay) PMID:37787768
- rps101: rps101delta (deletion, cell growth assay) PMID:37787768
- rps1101: rps1101delta (deletion, cell growth assay) PMID:37787768
- rps1102 (40S ribosomal protein uS17): rps1102delta (deletion, cell growth assay) PMID:37787768
- rps1201: rps1201delta (deletion, cell growth assay) PMID:37787768
- rps1401: rps1401delta (deletion, cell growth assay) PMID:37787768
- rps1501: rps1501delta (deletion, cell growth assay) PMID:37787768
- rps1701: rps1701delta (deletion, cell growth assay) PMID:37787768
- rps2202: rps2202delta (deletion, cell growth assay) PMID:37787768
- rps23: rps23delta (deletion, cell growth assay) PMID:37787768
- rps2802: rps2802delta (deletion, cell growth assay) PMID:37787768
- rps401: rps401delta (deletion, cell growth assay) PMID:37787768
- rps402: rps402delta (deletion, cell growth assay) PMID:37787768
- rps403: rps403delta (deletion, cell growth assay) PMID:37787768
- rps502: rps502delta (deletion, cell growth assay) PMID:37787768
- rps602: rps602delta (deletion, cell growth assay) PMID:37787768
- rps902: rps902delta (deletion, cell growth assay) PMID:37787768
- rqt2: rqt2delta (deletion, cell growth assay) PMID:37787768
- rsa3: rsa3delta (deletion, cell growth assay) PMID:37787768
- rsc1: rsc1delta (deletion, cell growth assay) PMID:37787768
- rsc4: rsc4delta (deletion, cell growth assay) PMID:37787768
- rsc58: rsc58delta (deletion, cell growth assay) PMID:37787768
- saf5: saf5delta (deletion, cell growth assay) PMID:37787768
- scs2: scs2delta (deletion, cell growth assay) PMID:37787768
- scs7: scs7delta (deletion, cell growth assay) PMID:37787768
- sdg1: sdg1delta (deletion, cell growth assay) PMID:37787768
- sdh1: sdh1delta (deletion, cell growth assay) PMID:37787768
- sdj1: sdj1delta (deletion, cell growth assay) PMID:37787768
- sdo1: sdo1delta (deletion, cell growth assay) PMID:37787768
- sds23: sds23delta (deletion, cell growth assay) PMID:37787768
- set1: set1delta (deletion, cell growth assay) PMID:37787768
- set10: set10delta (deletion, cell growth assay) PMID:37787768
- sft1: sft1delta (deletion, cell growth assay) PMID:37787768
- shd1 (Sla1 family protein Shd1): shd1delta (deletion, cell growth assay) PMID:37787768
- shm2: shm2delta (deletion, cell growth assay) PMID:37787768
- shy1: shy1delta (deletion, cell growth assay) PMID:37787768
- sir1: sir1delta (deletion, cell growth assay) PMID:37787768
- sir2: sir2delta (deletion, cell growth assay) PMID:37787768
- sla1: sla1delta (deletion, cell growth assay) PMID:37787768
- slc1: slc1delta (deletion, cell growth assay) PMID:37787768
- slf1: slf1delta (deletion, cell growth assay) PMID:37787768
- slm9: slm9delta (deletion, cell growth assay) PMID:37787768
- slx9: slx9delta (deletion, cell growth assay) PMID:37787768
- snt1: snt1delta (deletion, cell growth assay) PMID:37787768
- sod2: sod2delta (deletion, cell growth assay) PMID:37787768
- sol1: sol1delta (deletion, cell growth assay) PMID:37787768
- spn1: spn1delta (deletion, cell growth assay) PMID:37787768
- spn3: spn3delta (deletion, cell growth assay) PMID:37787768
- SPOM_SPAC1039.03: SPAC1039.03delta (deletion, cell growth assay) PMID:37787768
- SPOM_SPAC1399.01C: SPAC1399.01cdelta (deletion, cell growth assay) PMID:37787768
- SPOM_SPAC144.17C: SPAC144.17cdelta (deletion, cell growth assay) PMID:37787768
- SPOM_SPAC1687.17C: SPAC1687.17cdelta (deletion, cell growth assay) PMID:37787768
- SPOM_SPAC1783.01: SPAC1783.01delta (deletion, cell growth assay) PMID:37787768
- SPOM_SPAC17G6.03: efn3delta (deletion, cell growth assay) PMID:37787768
- SPOM_SPAC1805.10: ccz1delta (deletion, cell growth assay) PMID:37787768
- SPOM_SPAC1805.16C: SPAC1805.16cdelta (deletion, cell growth assay) PMID:37787768
- SPOM_SPAC186.02C: SPAC186.02cdelta (deletion, cell growth assay) PMID:37787768
- SPOM_SPAC186.03: SPAC186.03delta (deletion, cell growth assay) PMID:37787768
- SPOM_SPAC18G6.13: eas1delta (deletion, cell growth assay) PMID:37787768
- SPOM_SPAC19B12.07C: SPAC19B12.07cdelta (deletion, cell growth assay) PMID:37787768
- SPOM_SPAC1F12.04C: SPAC1F12.04cdelta (deletion, cell growth assay) PMID:37787768
- SPOM_SPAC227.17C: rea1delta (deletion, cell growth assay) PMID:37787768
- SPOM_SPAC22A12.14C: SPAC22A12.14cdelta (deletion, cell growth assay) PMID:37787768
- SPOM_SPAC22A12.17C: SPAC22A12.17cdelta (deletion, cell growth assay) PMID:37787768
- SPOM_SPAC23C4.04C: SPAC23C4.04cdelta (deletion, cell growth assay) PMID:37787768
- SPOM_SPAC24H6.13: SPAC24H6.13delta (deletion, cell growth assay) PMID:37787768
- SPOM_SPAC26A3.11: SPAC26A3.11delta (deletion, cell growth assay) PMID:37787768
- SPOM_SPAC29A4.22: SPAC29A4.22delta (deletion, cell growth assay) PMID:37787768
- SPOM_SPAC29B12.14C: SPAC29B12.14cdelta (deletion, cell growth assay) PMID:37787768
- SPOM_SPAC2C4.09 (uncharacterized protein): SPAC2C4.09delta (deletion, cell growth assay) PMID:37787768
- SPOM_SPAC30C2.08: SPAC30C2.08delta (deletion, cell growth assay) PMID:37787768
- SPOM_SPAC3C7.04: SPAC3C7.04delta (deletion, cell growth assay) PMID:37787768
- SPOM_SPAC3H1.08C (uncharacterized protein): SPAC3H1.08cdelta (deletion, cell growth assay) PMID:37787768
- SPOM_SPAC4A8.14: SPAC4A8.14delta (deletion, cell growth assay) PMID:37787768
- SPOM_SPAC4H3.16: SPAC4H3.16delta (deletion, cell growth assay) PMID:37787768
- SPOM_SPAC513.07: SPAC513.07delta (deletion, cell growth assay) PMID:37787768
- SPOM_SPAC57A7.15C: pex22delta (deletion, cell growth assay) PMID:37787768
- SPOM_SPAC652.01: SPAC652.01delta (deletion, cell growth assay) PMID:37787768
- SPOM_SPAC683.03: SPAC683.03delta (deletion, cell growth assay) PMID:37787768
- SPOM_SPAC6B12.04C: SPAC6B12.04cdelta (deletion, cell growth assay) PMID:37787768
- SPOM_SPAC6F6.04C: SPAC6F6.04cdelta (deletion, cell growth assay) PMID:37787768
- SPOM_SPAC6F6.11C: SPAC6F6.11cdelta (deletion, cell growth assay) PMID:37787768
- SPOM_SPAC7D4.12C: SPAC7D4.12cdelta (deletion, cell growth assay) PMID:37787768
- SPOM_SPAC869.03C (urea transporter): SPAC869.03cdelta (deletion, cell growth assay) PMID:37787768
- SPOM_SPAC869.09: SPAC869.09delta (deletion, cell growth assay) PMID:37787768
- SPOM_SPAC8E11.06: SPAC8E11.06delta (deletion, cell growth assay) PMID:37787768
- SPOM_SPAC9.06C: mta3delta (deletion, cell growth assay) PMID:37787768
- SPOM_SPAC9.07C: SPAC9.07cdelta (deletion, cell growth assay) PMID:37787768
- SPOM_SPAC977.14C: SPAC977.14cdelta (deletion, cell growth assay) PMID:37787768
- SPOM_SPACUNK4.09 (uncharacterized protein): SPACUNK4.09delta (deletion, cell growth assay) PMID:37787768
- SPOM_SPAP14E8.05C: SPAP14E8.05cdelta (deletion, cell growth assay) PMID:37787768
- SPOM_SPAP27G11.14C: SPAP27G11.14cdelta (deletion, cell growth assay) PMID:37787768
- SPOM_SPAP8A3.07C: aro3delta (deletion, cell growth assay) PMID:37787768
- SPOM_SPAPB18E9.04C: SPAPB18E9.04cdelta (deletion, cell growth assay) PMID:37787768
- SPOM_SPAPB1A10.13 (uncharacterized protein): SPAPB1A10.13delta (deletion, cell growth assay) PMID:37787768
- SPOM_SPBC1105.01: SPBC1105.01delta (deletion, cell growth assay) PMID:37787768
- SPOM_SPBC11C11.06C (uncharacterized protein): mom14delta (deletion, cell growth assay) PMID:37787768
- SPOM_SPBC14C8.15: SPBC14C8.15delta (deletion, cell growth assay) PMID:37787768
- SPOM_SPBC1604.04: SPBC1604.04delta (deletion, cell growth assay) PMID:37787768
- SPOM_SPBC1683.04: ghf3delta (deletion, cell growth assay) PMID:37787768
- SPOM_SPBC16H5.08C: SPBC16H5.08cdelta (deletion, cell growth assay) PMID:37787768
- SPOM_SPBC1711.09C: SPBC1711.09cdelta (deletion, cell growth assay) PMID:37787768
- SPOM_SPBC18E5.08: SPBC18E5.08delta (deletion, cell growth assay) PMID:37787768
- SPOM_SPBC18E5.14C: SPBC18E5.14cdelta (deletion, cell growth assay) PMID:37787768
- SPOM_SPBC1A4.04: SPBC1A4.04delta (deletion, cell growth assay) PMID:37787768
- SPOM_SPBC23G7.14: SPBC23G7.14delta (deletion, cell growth assay) PMID:37787768
- SPOM_SPBC24C6.09C: SPBC24C6.09cdelta (deletion, cell growth assay) PMID:37787768
- SPOM_SPBC27B12.07: SPBC27B12.07delta (deletion, cell growth assay) PMID:37787768
- SPOM_SPBC2A9.02: SPBC2A9.02delta (deletion, cell growth assay) PMID:37787768
- SPOM_SPBC2G5.01: SPBC2G5.01delta (deletion, cell growth assay) PMID:37787768
- SPOM_SPBC32F12.07C: SPBC32F12.07cdelta (deletion, cell growth assay) PMID:37787768
- SPOM_SPBC530.11C: SPBC530.11cdelta (deletion, cell growth assay) PMID:37787768
- SPOM_SPBC543.02C: SPBC543.02cdelta (deletion, cell growth assay) PMID:37787768
- SPOM_SPBC56F2.05C: SPBC56F2.05cdelta (deletion, cell growth assay) PMID:37787768
- SPOM_SPBC577.11: SPBC577.11delta (deletion, cell growth assay) PMID:37787768
- SPOM_SPBC660.17C: SPBC660.17cdelta (deletion, cell growth assay) PMID:37787768
- SPOM_SPBC776.06C: SPBC776.06cdelta (deletion, cell growth assay) PMID:37787768
- SPOM_SPBC8D2.18C: sah1delta (deletion, cell growth assay) PMID:37787768
- SPOM_SPBP23A10.17: SPBP23A10.17delta (deletion, cell growth assay) PMID:37787768
- SPOM_SPBP4H10.16C: SPBP4H10.16cdelta (deletion, cell growth assay) PMID:37787768
- SPOM_SPBP8B7.26: SPBP8B7.26delta (deletion, cell growth assay) PMID:37787768
- SPOM_SPBPB10D8.04C: ssu1delta (deletion, cell growth assay) PMID:37787768
- SPOM_SPBPB21E7.10: SPBPB21E7.10delta (deletion, cell growth assay) PMID:37787768
- SPOM_SPBPJ4664.05: aig1delta (deletion, cell growth assay) PMID:37787768
- SPOM_SPCC1235.17: SPCC1235.17delta (deletion, cell growth assay) PMID:37787768
- SPOM_SPCC1259.16: SPCC1259.16delta (deletion, cell growth assay) PMID:37787768
- SPOM_SPCC16A11.03C: SPCC16A11.03cdelta (deletion, cell growth assay) PMID:37787768
- SPOM_SPCC16A11.15C: SPCC16A11.15cdelta (deletion, cell growth assay) PMID:37787768
- SPOM_SPCC16C4.04: pex26delta (deletion, cell growth assay) PMID:37787768
- SPOM_SPCC18.17C: hsm3delta (deletion, cell growth assay) PMID:37787768
- SPOM_SPCC18.20: SPCC18.20delta (deletion, cell growth assay) PMID:37787768
- SPOM_SPCC191.05C: SPCC191.05cdelta (deletion, cell growth assay) PMID:37787768
- SPOM_SPCC320.03: rgt1delta (deletion, cell growth assay) PMID:37787768
- SPOM_SPCC4G3.03: SPCC4G3.03delta (deletion, cell growth assay) PMID:37787768
- SPOM_SPCC569.02C: SPCC569.02cdelta (deletion, cell growth assay) PMID:37787768
- SPOM_SPCC569.04: SPCC569.04delta (deletion, cell growth assay) PMID:37787768
- SPOM_SPCC569.06: SPCC569.06delta (deletion, cell growth assay) PMID:37787768
- SPOM_SPCC594.02C (uncharacterized protein): SPCC594.02cdelta (deletion, cell growth assay) PMID:37787768
- SPOM_SPCC613.01: SPCC613.01delta (deletion, cell growth assay) PMID:37787768
- SPOM_SPCC63.13: SPCC63.13delta (deletion, cell growth assay) PMID:37787768
- SPOM_SPCC663.15C: SPCC663.15cdelta (deletion, cell growth assay) PMID:37787768
- SPOM_SPCC794.15: SPCC794.15delta (deletion, cell growth assay) PMID:37787768
- SPOM_SPCC895.08C: SPCC895.08cdelta (deletion, cell growth assay) PMID:37787768
- SPOM_SPCPB1C11.03: SPCPB1C11.03delta (deletion, cell growth assay) PMID:37787768
- spt2 (histone H3-H4 chaperone Spt2): spt2delta (deletion, cell growth assay) PMID:37787768
- spt6: spt6delta (deletion, cell growth assay) PMID:37787768
- sre2: sre2delta (deletion, cell growth assay) PMID:37787768
- srm1: srm1delta (deletion, cell growth assay) PMID:37787768
- srp40: srp40delta (deletion, cell growth assay) PMID:37787768
- ssb3: ssb3delta (deletion, cell growth assay) PMID:37787768
- ssl1: ssl1delta (deletion, cell growth assay) PMID:37787768
- ssn6: ssn6delta (deletion, cell growth assay) PMID:37787768
- ssp2: ssp2delta (deletion, cell growth assay) PMID:37787768
- ssu72: ssu72delta (deletion, cell growth assay) PMID:37787768
- sti1: sti1delta (deletion, cell growth assay) PMID:37787768
- stm1: stm1delta (deletion, cell growth assay) PMID:37787768
- sts5: sts5delta (deletion, cell growth assay) PMID:37787768
- sua1: sua1delta (deletion, cell growth assay) PMID:37787768
- sut1: sut1delta (deletion, cell growth assay) PMID:37787768
- svf2: svf2delta (deletion, cell growth assay) PMID:37787768
- swd22: swd22delta (deletion, cell growth assay) PMID:37787768
- swi6: swi6delta (deletion, cell growth assay) PMID:37787768
- sws1: sws1delta (deletion, cell growth assay) PMID:37787768
- tas3: tas3delta (deletion, cell growth assay) PMID:37787768
- tbc13: tbc13delta (deletion, cell growth assay) PMID:37787768
- tcb1: tcb1delta (deletion, cell growth assay) PMID:37787768
- tfs1: tfs1delta (deletion, cell growth assay) PMID:37787768
- thc1: thc1delta (deletion, cell growth assay) PMID:37787768
- the4: the4delta (deletion, cell growth assay) PMID:37787768
- tho3: tho3delta (deletion, cell growth assay) PMID:37787768
- tif213: tif213delta (deletion, cell growth assay) PMID:37787768
- tit1: tit1delta (deletion, cell growth assay) PMID:37787768
- tma20 (RNA-binding protein Tma20): tma20delta (deletion, cell growth assay) PMID:37787768
- tma22: tma22delta (deletion, cell growth assay) PMID:37787768
- toc1: toc1delta (deletion, cell growth assay) PMID:37787768
- top1: top1delta (deletion, cell growth assay) PMID:37787768
- tpp1: tpp1delta (deletion, cell growth assay) PMID:37787768
- tps1: tps1delta (deletion, cell growth assay) PMID:37787768
- tps3: tps3delta (deletion, cell growth assay) PMID:37787768
- trm401: trm401delta (deletion, cell growth assay) PMID:37787768
- trm5: trm5delta (deletion, cell growth assay) PMID:37787768
- trm61: trm61delta (deletion, cell growth assay) PMID:37787768
- trm732: trm732delta (deletion, cell growth assay) PMID:37787768
- trp663: trp663delta (deletion, cell growth assay) PMID:37787768
- trs8501: trs8501delta (deletion, cell growth assay) PMID:37787768
- trx2: trx2delta (deletion, cell growth assay) PMID:37787768
- tsc1: tsc1delta (deletion, cell growth assay) PMID:37787768
- tsc2: tsc2delta (deletion, cell growth assay) PMID:37787768
- tsf1: tsf1delta (deletion, cell growth assay) PMID:37787768
- tsr401: tsr401delta (deletion, cell growth assay) PMID:37787768
- tum1: tum1delta (deletion, cell growth assay) PMID:37787768
- uba2: uba2delta (deletion, cell growth assay) PMID:37787768
- uba42: uba42delta (deletion, cell growth assay) PMID:37787768
- ubc6: ubc6delta (deletion, cell growth assay) PMID:37787768
- ubp2: ubp2delta (deletion, cell growth assay) PMID:37787768
- ubr11: ubr11delta (deletion, cell growth assay) PMID:37787768
- uck2: uck2delta (deletion, cell growth assay) PMID:37787768
- ufd2: ufd2delta (deletion, cell growth assay) PMID:37787768
- upf2 (nonsense-mediated decay protein Upf2): upf2delta (deletion, cell growth assay) PMID:37787768
- upf3: upf3delta (deletion, cell growth assay) PMID:37787768
- ura2: ura2delta (deletion, cell growth assay) PMID:37787768
- urh1: urh1delta (deletion, cell growth assay) PMID:37787768
- uri1: uri1delta (deletion, cell growth assay) PMID:37787768
- utp16: utp16delta (deletion, cell growth assay) PMID:37787768
- utr4: utr4delta (deletion, cell growth assay) PMID:37787768
- vac7: vac7delta (deletion, cell growth assay) PMID:37787768
- vac8: vac8delta (deletion, cell growth assay) PMID:37787768
- vcx1: vcx1delta (deletion, cell growth assay) PMID:37787768
- vtc4: vtc4delta (deletion, cell growth assay) PMID:37787768
- wee1: wee1delta (deletion, cell growth assay) PMID:37787768
- whi5 (cell cycle transcriptional repressor Whi5): whi5delta (deletion, cell growth assay) PMID:37787768
- win1: win1delta (deletion, cell growth assay) PMID:37787768
- wsp1: wsp1delta (deletion, cell growth assay) PMID:37787768
- wss1: wss1delta (deletion, cell growth assay) PMID:37787768
- wtf23: wtf23delta (deletion, cell growth assay) PMID:37787768
- xan1: xan1delta (deletion, cell growth assay) PMID:37787768
- xap5: xap5delta (deletion, cell growth assay) PMID:37787768
- xdj1: xdj1delta (deletion, cell growth assay) PMID:37787768
- yam8: yam8delta (deletion, cell growth assay) PMID:37787768
- yap18: yap18delta (deletion, cell growth assay) PMID:37787768
- yea6: yea6delta (deletion, cell growth assay) PMID:37787768
- yip12: yip12delta (deletion, cell growth assay) PMID:37787768
- ypa1: ypa1delta (deletion, cell growth assay) PMID:37787768
- yta12: yta12delta (deletion, cell growth assay) PMID:37787768
- zhf1: zhf1delta (deletion, cell growth assay) PMID:37787768
